# SW948

Organism: Homo sapiens
Source: Harmonizome dataset COSMIC Cell Line Gene CNV Profiles
Set type: cell line
Association: gene-cell line associations by copy number variation of gene across cell lines
Measurement: copy number variation by microarray

Low copy number (13):
MST1L, CROCC, ESPNP, REREP3, CHEK2P2, HERC2P7, GOLGA6L6, GOLGA8CP, POTEB, NF1P2, NBEAP1, HERC2P3, ALG1L2
